Organism: Mus musculus
Source: Mouse Genome Informatics, Mammalian Phenotype annotations of single-gene genotypes

Genes whose perturbation gives this phenotype (4):
- Prl (prolactin): Prl<tm1Hmn>/Prl<tm1Hmn> PMID:12399440
- Otx2 (orthodenticle homeobox 2): Otx2<tm1Pas>/Otx2<+> PMID:23811236
- Anxa1 (annexin A1): Anxa1<tm1Rjf>/Anxa1<tm1Rjf> PMID:17026533
- Kl (klotho): Kl<kl>/Kl<kl> PMID:9363890

Further genes annotated to more specific terms (11):
Smpd3 Lhx4 Lhx3 Fshr Irs2 Nsmf Pitx2 Drd2 Pitx1 Nr5a1 Wnt4

Phenotype: abnormal gonadotroph morphology
any structural anomaly of the anterior pituitary cells that can produce both follicle stimulating hormone (FSH) and luteinizing hormone (LH)
Identifier: MP:0008325
Synonyms: abnormal gonadotrope morphology; abnormal gonadotrophic hormone secreting cell morphology; abnormal LH-secreting cells
Parent terms: is a abnormal adenohypophysis morphology
Child terms with annotated genes: increased gonadotroph cell number (1); decreased gonadotroph cell number (11)
